chrnb2b
Danio rerio, FishEnrichr library GO Biological Process 2018

Set type: genes annotated to a Gene Ontology biological process

Genes (61):
- als2a (alsin Rho guanine nucleotide exchange factor ALS2 a)
- cacnb2a (calcium voltage-gated channel auxiliary subunit beta 2a)
- cacnb2b (calcium voltage-gated channel auxiliary subunit beta 2b)
- cacnb3a (calcium voltage-gated channel auxiliary subunit beta 3a)
- cacnb3b (calcium voltage-gated channel auxiliary subunit beta 3b)
- cacnb4a (calcium voltage-gated channel auxiliary subunit beta 4a)
- cacnb4b (calcium voltage-gated channel auxiliary subunit beta 4b)
- chata (choline O-acetyltransferase a)
- chrm3a (cholinergic receptor, muscarinic 3a)
- chrm3b (cholinergic receptor, muscarinic 3b)
- chrm4a (cholinergic receptor, muscarinic 4a)
- chrm5a (cholinergic receptor, muscarinic 5a)
- chrm5b (cholinergic receptor, muscarinic 5b)
- chrna1 (cholinergic receptor nicotinic alpha 1 subunit)
- chrna3 (cholinergic receptor, nicotinic, alpha 3)
- chrna5 (cholinergic receptor, nicotinic, alpha 5)
- chrna6 (cholinergic receptor, nicotinic, alpha 6)
- chrna7a (cholinergic receptor nicotinic alpha 7 subunit)
- chrna9a (cholinergic receptor, nicotinic, alpha 9a)
- chrnb1 (cholinergic receptor nicotinic beta 1 subunit)
- chrnb1l (cholinergic receptor, nicotinic, beta 1 (muscle) like)
- chrnb4 (cholinergic receptor nicotinic beta 4 subunit)
- chrnb5a (cholinergic receptor, nicotinic, beta 5a)
- chrnd (cholinergic receptor nicotinic delta subunit)
- chrne (cholinergic receptor, nicotinic, epsilon)
- chrng (cholinergic receptor, nicotinic, gamma)
- erbin (erbb2 interacting protein)
- exoc4 (exocyst complex component 4)
- gabrd (gamma-aminobutyric acid type A receptor subunit delta)
- gabrg1 (gamma-aminobutyric acid type A receptor subunit gamma1)
- gabrg2 (gamma-aminobutyric acid type A receptor subunit gamma2)
- gabrp (gamma-aminobutyric acid type A receptor subunit pi)
- gabrz (gamma-aminobutyric acid type A receptor subunit zeta)
- glrba (glycine receptor, beta a)
- glrbb (glycine receptor, beta b)
- htr2cl1 (5-hydroxytryptamine (serotonin) receptor 2C, G protein-coupled-like 1)
- htr2cl2 (5-hydroxytryptamine (serotonin) receptor 2C, G protein-coupled-like 2)
- htr3a (5-hydroxytryptamine receptor 3A)
- htr3b (5-hydroxytryptamine receptor 3B)
- LOC101885642 (beta-2 adrenergic receptor)
- nrxn2a (neurexin 2a)
- or137-8 (odorant receptor, family H, subfamily 137, member 8)
- or137-9 (odorant receptor, family H, subfamily 137, member 9)
- or90a1 (odorant receptor, family 90, subfamily A, member 1)
- or90b1 (odorant receptor, family 90, subfamily B, member 1)
- or90b2 (odorant receptor, family 90, subfamily B, member 2)
- or90d2 (olfactory receptor, family 90, subfamily D, member 2)
- or90d3 (odorant receptor, family 90, subfamily D, member 3)
- or90e2 (odorant receptor, family 90, subfamily E, member 2)
- or93a1 (odorant receptor, family 93, subfamily A, member 1)
- or93a7 (olfactory receptor, family 93, subfamily A, member 7)
- parietopsin (parietopsin)
- si:ch211-176g13
- si:ch211-39a7
- si:ch73-278m9
- si:ch73-40i7
- si:dkey-183j2
- slc12a7a (solute carrier family 12 member 7a)
- slc12a7b (solute carrier family 12 member 7b)
- slc17a8 (solute carrier family 17 member 8)
- taar14i (trace amine associated receptor 14i)
